Relations of Homo sapiens ESRP2 in MSigDB transcription factor motif sets, through Pathway Commons

ESRP2 has its expression controlled by AR; DBP; EGR2; FOXA1; FOXO4; HNF4A; LEF1; LMO2; MAX; MYC; MYOD1; NR6A1; NRF1; SP1; SPI1; TCF3; TEAD1; TFAP4; ZEB1.